Organism: Mus musculus
Source: Alliance of Genome Resources disease annotations
Evidence codes: IEA electronic annotation

Associated genes (12):
- Akp3 (alkaline phosphatase 3, intestine, not Mn requiring): implicated via orthology, IEA based on PHO8 (Sce)
- Alpi (alkaline phosphatase, intestinal): implicated via orthology, IEA based on PHO8 (Sce)
- Alpl (alkaline phosphatase, liver/bone/kidney): implicated via orthology, IEA based on PHO8 (Sce)
- Alppl2 (alkaline phosphatase, placental-like 2): implicated via orthology, IEA based on PHO8 (Sce)
- Ext1 (exostosin glycosyltransferase 1): implicated via orthology, IEA based on ttv (Dme)
- Extl1 (exostosin-like glycosyltransferase 1): implicated via orthology, IEA based on ttv (Dme)
- Ndst1 (N-deacetylase/N-sulfotransferase (heparan glucosaminyl) 1): implicated via orthology, IEA based on sfl (Dme)
- Ndst2 (N-deacetylase/N-sulfotransferase (heparan glucosaminyl) 2): implicated via orthology, IEA based on sfl (Dme)
- Ndst3 (N-deacetylase/N-sulfotransferase (heparan glucosaminyl) 3): implicated via orthology, IEA based on sfl (Dme)
- Ndst4 (N-deacetylase/N-sulfotransferase (heparin glucosaminyl) 4): implicated via orthology, IEA based on sfl (Dme)
- Snrpa (small nuclear ribonucleoprotein polypeptide A): implicated via orthology, IEA based on snf (Dme)
- Snrpb2 (U2 small nuclear ribonucleoprotein B): implicated via orthology, IEA based on snf (Dme)

Further genes annotated to more specific terms (75):
Afp, Amhr2, Ang, Ang2, Ang3, Ang4, Ang5, Ang6, Bax, Braf, Ccna2, Ccnd2, Cdkn2a, Cdkn2b, Cga, Chek2, Ctnnb1, Dicer1, Dnaaf1, Dnd1, Eftud2, Fas, Fasl, Fgf8, Fgfr2,
Fhit, Foxo3, Gpc3, H19, Hmbs, Hras, Igf2, Inha, Insr, Jup, Kcne1, Kcnq1, Khdc3, Kiss1, Kit, Kras, Mei1, Mgp, Mlh1, Mmp2, Msh2, Nlrp2, Nme1, Nme2, Pcna,
Pdgfb, Pdgfra, Pdgfrb, Pdpn, Pgm1, Pgm3, Pitx2, Plaat3, Pou5f1, Prmt5, Rb1, Sall4, Slc67a1, Smad2, Smad4, Smarcb1, St14, Tert, Timp3, Top6bl, Tymp, Vegfa, Wnt2b, Xrcc1, Zfp354a

Disease: germ cell cancer
A cell type cancer that has material basis in abnormally proliferating cells derives from germ cells.
Identifier: DOID:2994
Synonyms: germ cell cancers; malignant tumor of the germ cell
Parent terms: is a cell type cancer; is a Gonadal Tissue Neoplasms
Child terms with annotated genes: endodermal sinus tumor (5); ovarian germ cell cancer (1); germ cell and embryonal cancer (45); germinoma (38); mixed germ cell cancer (2); seminoma (31); testicular germ cell cancer (1); embryonal cancer (13)
